ALX-3
Homo sapiens, Harmonizome dataset MotifMap Predicted Transcription Factor Targets

Set type: transcription factor
Association: target gene-transcription factor associations predicted using known transcription factor binding site motifs
Measurement: association by computational motif search

Genes (28):
ADRA1A, AGAP3, ASTN1, CHD1, CHD9, CYTH2, DBX1, DNM3, EML1, GPR137C, ITPR3, MAPKAP1, MIR4801, MITF, MLLT10, MOSPD1, MYEF2, NELL1, OGA, PDSS2, PLEKHA5, PPP1R1B, SEZ6L, SF1, SKOR1,
SNTG1, TTLL11, UPP2
